# anandamide 14,15 epoxidase activity

Organism: Bos taurus
Source: Gene Ontology annotations
Aspect: molecular function
Evidence codes: IEA electronic annotation

Catalysis of the reaction: N-(5Z,8Z,11Z,14Z-eicosatetraenoyl)-ethanolamine + O2 + reduced [NADPH--hemoprotein reductase] = H+ + H2O + N-(14,15-epoxy-5Z,8Z,11Z-eicosatrienoyl)-ethanolamine + oxidized [NADPH--hemoprotein reductase].

Genes annotated directly (1):
- CYP4X1 (cytochrome P450 family 4 subfamily X member 1): enables, IEA

Identifier: GO:0062189
Parent terms: is a anandamide epoxidase activity
